stem cell factor receptor binding
Mus musculus, Gene Ontology annotations

Binding to a stem cell factor receptor (SCFR), a type III transmembrane kinase receptor.

Identifier: GO:0005173
Synonyms: SCFR binding
Parent terms: is a cytokine receptor binding
Aspect: molecular function
Evidence codes: IDA direct assay; IEA electronic annotation; IPI physical interaction

Genes annotated directly (4):
- Spred2 (sprouty-related EVH1 domain containing 2): enables, IPI with Kit (has input Kit) PMID:12646235
- Sh2b3 (SH2B adaptor protein 3): enables, IDA PMID:14612394
- Spred1 (sprouty protein with EVH-1 domain 1, related sequence): enables, IPI with Kit (has input Kit) PMID:12646235
- Kitl (kit ligand): enables, IDA (occurs in mast cell) PMID:10872802; IEA

Shown not to apply (1):
- Spred3 (sprouty-related EVH1 domain containing 3): enables, IDA PMID:12646235
